GO term: oxytocin receptor activity
Species: Xenopus laevis
Database: Gene Ontology annotations
Description: Combining with oxytocin to initiate a change in cell activity.
Identifier: GO:0004990
Parent terms: is a G protein-coupled peptide receptor activity
Aspect: molecular function
Evidence codes: IEA electronic annotation

Genes annotated directly (2):
- oxtr.L (oxytocin receptor L homeolog): enables, IEA
- oxtr.S (oxytocin receptor S homeolog): enables, IEA
